Organism: Homo sapiens
Source: Harmonizome dataset GO Biological Process Annotations 2025
Set type: biological process
Association: gene-biological process associations from curated gene annotations
Measurement: association by literature curation

Genes (9):
COLEC10 COLEC11 FCN1 FCN2 FCN3 KRT1 MASP1 MASP2 MBL2

Gene set: complement activation, lectin pathway
Any process involved in the activation of any of the steps of the lectin pathway of the complement cascade which allows for the direct killing of microbes and the regulation of other immune processes. (Gene Ontology, GO_0001867)
Link: http://amigo.geneontology.org/amigo/term/GO:0001867
